Compound: dichlorphenamide
Species: Homo sapiens
Database: DSigDB
Evidence: PubChem bioassay activity

Targets (2):
- ABCB1 (ATP binding cassette subfamily B member 1)
- CFTR (CF transmembrane conductance regulator): AC50_uM 0.0468 uM
